Organism: Bos taurus
Source: Gene Ontology annotations
Aspect: biological process
Evidence codes: IEA electronic annotation

Genes annotated directly (1):
- TBX2 (T-box transcription factor 2): involved in, IEA

GO term: negative regulation of heart looping
Any process that stops, prevents or reduces the frequency, rate or extent of heart looping.
Identifier: GO:1901208
Synonyms: down regulation of cardiac looping; down regulation of heart looping; down-regulation of cardiac looping; down-regulation of heart looping; downregulation of cardiac looping; downregulation of heart looping
Parent terms: is a regulation of heart looping; is a negative regulation of morphogenesis of an epithelium
Regulates: negatively regulates heart looping
